Gene list: 500 genes up-regulated by MHV-A59 in murine liver cells from GSE146074 5d
Species: Mus musculus
Database: Enrichr library COVID-19 Related Gene Sets 2021
Study: GSE146074
Set type: gene sets from coronavirus studies: infection signatures, host interactors and screen hits
Resource: https://maayanlab.cloud/covid19/

Genes (394):
Psmc3, Ifit1, Rap1b, Sqstm1, Fgl1, Gbp7, Slc35f5, Sod2, Serpinb9, Marco, Itm2c, Herc6, Tagln2, Dync1h1, Rnf19b, Srgn, Plac8, Cpb2, Capzb, Psap, Mov10, Arpc5, Psma5, Tbrg1, Tapbp, Iqgap1,
Usp18, Cebpb, Psmb9, Pkm, Psmb8, Snrpf, Wdr1, Hspb8, Vdac3, Acod1, Col4a1, Tpm4, Timp1, Ranbp1, Pim1, Tor1aip1, Anxa2, Junb, Med21, Hcls1, Npc2, Srxn1, Pla2g7, Irf9, Tmbim4,
Jun, Atp6v1g1, Parp14, Ubb, C1qc, Stat1, Polr2l, Mx1, Dtx3l, Orm2, Cxcl1, Cfb, Mcl1, Arpc4, Saa1, Parp12, Msn, Isg15, Cd274, Tubb2a, Arf4, Cybb, Sat1, Pld4, Psme2,
Gbp2, Hif1a, Ptprc, Ostc, Ctsd, Psmb2, S100a6, Cd52, Gbp4, Fgl2, Calm1, Hp, Krt8, Gzma, Hck, Apip, Cmpk2, Cap1, Gzmb, Rnf114, Hk3, Ifi27, Clic1, Marcksl1, Slc11a1,
Itih3, Stat2, S100a9, Snx5, Tmsb4x, Uba7, Psma2, Rsad2, Morf4l2, Ccl4, Psmc2, Arpc3, Irf8, Mocos, Psmb3, Unc93b1, Psma1, Tax1bp1, Rhob, Cct2, Ambp, Saa4, Socs3, Parp10, S100a8,
Mpeg1, Tap1, Xaf1, Eif2ak2, Dynll1, Cd151, Bud31, Ctss, Cfp, Xdh, Rnf213, Igfbp7, Oas3, Gbp6, Dbnl, Psme1, Lamtor5, Pros1, Themis2, Anxa7, Arpc2, Bgn, Rhog, Nampt, Ifit2,
Sdc3, Arf6, Rab5c, Serpina10, Cfl1, Vcam1, Gstp1, Helz2, Hexa, Actg1, Gsr, Litaf, M6pr, Bst2, Stat3, Coro1b, Sumo2, Tyrobp, Fcer1g, Slfn5, C2, G3bp2, Snx10, P2rx4, Ywhah,
Clpx, Hsp90aa1, Tnfaip2, Tcirg1, Psma6, Hnrnpu, Cd68, Ifih1, Ogfr, Slc3a1, Tnfrsf1a, Polr2k, Fgb, Ubd, Slc16a1, Nmi, Irf7, Psmd13, Mapkapk2, Slc39a1, B2m, Spp1, Myl12a, Serpinh1, Calm3,
Sh3bgrl3, Atp6ap1, Crip1, Lcp1, Ctsb, Sdcbp, Cyba, Ptpn6, Sec61b, Actb, Nfkbia, Chmp5, Mvp, Tgfbi, Irf1, Tspo, Prg4, Spcs2, Psmb4, Gbp5, Cd9, Lst1, Laptm5, Cxcl9, Psma4,
Ube2l6, Tmsb10, Col4a2, Lgals3, Atp1b3, Vnn3, Actr2, Grn, Samd9l, Znfx1, Icam1, Atp6v0c, Pnp, Lrrc59, Psmb1, Csrp1, Cdc34, Gbp3, Ctsc, Arpc1b, Grina, Cd38, Zbp1, Saa2, Sirpa,
Ptma, Cotl1, Fabp4, Tap2, Orm1, Ifi35, Pnpt1, Pla1a, Itgb2, Rigi, Lgals9, Creld2, Chmp4b, Rrbp1, Ccl2, Ciao2a, Cstb, S100a10, Ifitm1, Tifa, Hmox1, Serp1, Il18bp, Eif6, Psmb10,
S100a4, Hpx, Psmd4, Trafd1, Tpm3, Psmd6, Vasp, Ly6e, C1qa, Dnaja2, Tmem176a, Col1a2, Apcs, Cxcl10, Pfn1, Sparc, Steap4, Cp, Xbp1, Psmc4, Aif1, Coro1a, Samhd1, Cdkn1a, Ahsa1,
Anxa5, Tln1, Ctsz, Vim, Cct3, Prdx5, Lgmn, Map2k1, Krt18, Lgals1, Ly6d, Gnai2, Dhx58, Il1rn, Lrg1, Ifnar2, Rtp4, Upp1, Atp6v1b2, Trex1, Plek, Capza1, Ssr2, Selenow, Nos2,
Psma7, Tubb4b, Psmd14, Asah1, Gsdmd, Nid1, Ppa1, Shisa5, Magoh, Laptm4a, Itgb1, Hspa5, Psmc6, Pik3ap1, Vmp1, Pgd, Psmb5, Myl12b, Mlkl, Tsku, Efhd2, Ddx60, Lcn2, Arhgdib, Capg,
Gba1, Tapbpl, Psmc5, Cd53, Cd14, Arhgdia, Lgals3bp, Tgm2, Col3a1, Cd47, Actr3, Ifitm2, Ifi44, Lyn, Ran, Calhm6, Flna, Sem1, Rnpep, Tmem176b, Tmed9, Ccl7, Rad23b, Ost4, C1qb,
Pnrc1, Ifitm3, Serpina7, Ywhaz, Capns1, Slc15a3, S100a11, Ifit3, Myd88, Myh9, Ddx24, Stip1, Capza2, Rhoc, Parp9, Cndp2, Clic4, Hmga1
